# X-Linked Lymphoproliferative Disorder

Organism: Homo sapiens
Source: DisGeNET, all sources
Class: Neoplastic Process

Score 0.3 or more (4):
- SH2D1A (SH2 domain containing 1A)
- IL17A (interleukin 17A)
- XIAP (X-linked inhibitor of apoptosis)
- IFNG (interferon gamma)

Score 0.1 to 0.3 (3):
- APCS (amyloid P component, serum)
- SLAMF1 (signaling lymphocytic activation molecule family member 1)
- STAG2 (STAG2 cohesin complex component)

Score below 0.1, mostly text-mined (42):
CD1D, HPRT1, IL10, ITK, ICOS, CD244, RTEL1, CD2, CD27, CD40LG, LYST, CCR4, CYBB, DOK1, FUT1, HLA-DQB1, IL1A, IL1B, IL1RN, IL2RG, IL4, IL7R, INS, PDCD1, SERPINA4,
PLCG1, PTPN6, PTPN11, RAB27A, TRBV20OR9-2, NR0B2, CD84, TENM1, HPGDS, IL22, FOXP3, AP5M1, NLRC4, IL21, SLAMF6, VPS13B, NCF1

UMLS: C0549463
